# OPA1

Organism: Homo sapiens
Source: miEAA, NPInter mature

microRNAs (58):
hsa-miR-634, hsa-miR-33a-3p, hsa-miR-670-3p, hsa-miR-758-3p, hsa-miR-22-3p, hsa-miR-499a-3p, hsa-miR-196b-3p, hsa-miR-296-3p, hsa-miR-3150a-3p, hsa-miR-1208, hsa-miR-335-3p, hsa-miR-3130-3p, hsa-miR-483-3p, hsa-miR-185-3p, hsa-miR-518d-3p, hsa-miR-4310, hsa-miR-25-3p, hsa-miR-3182, hsa-miR-26b-3p, hsa-miR-649, hsa-miR-409-5p, hsa-miR-3187-3p, hsa-miR-378a-3p, hsa-miR-33b-3p, hsa-miR-493-5p,
hsa-miR-568, hsa-miR-513a-3p, hsa-miR-3152-3p, hsa-miR-1468-5p, hsa-miR-495-3p, hsa-miR-299-3p, hsa-miR-1265, hsa-miR-885-3p, hsa-miR-3065-3p, hsa-miR-148b-3p, hsa-miR-363-5p, hsa-miR-103a-2-5p, hsa-miR-92b-3p, hsa-miR-518b, hsa-miR-518f-3p, hsa-miR-92a-1-5p, hsa-miR-1262, hsa-miR-548g-3p, hsa-miR-551b-3p, hsa-miR-3121-3p, hsa-miR-424-3p, hsa-miR-518a-3p, hsa-miR-29b-1-5p, hsa-miR-107, hsa-miR-367-3p,
hsa-miR-4289, hsa-miR-518c-3p, hsa-miR-3169, hsa-miR-656-3p, hsa-miR-660-5p, hsa-miR-500a-3p, hsa-miR-2053, hsa-miR-377-3p
